Organism: Homo sapiens
Source: ChEA3 tissue library, liver
Content: genes co-expressed with the factor in samples of this tissue

Co-expressed genes (300):
SNAI2, TNNT3, STXBP6, KRT17P2, IGFBP3, CASQ1, SLC27A6, RP5-944M2.4, RPL29P19, RP11-438L7.3, LINC02572, CERCAM, OR2T10, SLC1A6, GABRP, THBS3, WNT5A, FKBP7, DSC3, CCDC80, CASTOR1, NTF4, CPXM2, KRT223P, P2RX2,
P4HA2, CACNA2D3, POU3F1, COL5A1, OR7C1, SSTR4, L1TD1, KRT17P1, AC004870.5, PLAGL1, MFAP5, SLITRK6, IRX2-DT, OR2T5, LUM, ANXA8, BOLA3P2, OVCH2, NSG1, IRX2, CLEC1A, LRRC23, PORCN, AC087650.1, CAPNS2,
BNIPL, ASAP3, BEAN1, PTGES, MFAP2, JPH2, NME2P1, EMILIN2, TENT5B, PRR15, EFS, CADPS2, TH, ADAM18, TIMP3, IRX1, FBN1, CDON, KRT5, TRAM1L1, RP4-799G3.1, CPZ, XAGE2, VTCN1, SMCO3,
CCDC89, TGM4, A2ML1, RECK, GRHL2, CDSN, OSR1, RBMXP4, GJA5, CD248, TMTC2, RP11-339B21.8, CYP26B1, PRR16, COL1A2, WFDC6, RP11-552J9.1, KRT6A, TMEM43, UBL3, TNS4, RP5-1155K23.4, CALML5, PSG5, KCTD1,
TMEM190, HCFC1R1, RP11-507K13.6, LHFPL6, CAPS, KRT14, WFDC10B, MARVELD1, RP11-69I13.1, GOLGA6L2, ANXA8L1, CFAP300, DLK1, RP11-411B10.8, RGCC, ANKFN1, SPRR2E, RP11-325P15.2, RPS15AP32, ANKRD36P1, BMP1, SPINT3, SLC2A1, RPL36P1, S100A5,
RP11-389C8.1, DUXAP2, PROK1, PRAC2, RP11-812D23.1, KLK3, SCEL, RP11-119H12.5, DSG3, PLK5, DIRC1, ZBTB47, CHST2, SLC39A2, FAM90A11, PKP1, OR10A3, RP11-807H22.6, OR7E66P, RP11-25D10.2, IL38, RP11-536C10.14, PAGE3, CIB4, TBX18,
TNNI3K, RP11-318K12.3, EBF3, GARIN4, MSLNL, CTB-60B18.22, TCEAL4, MXRA8, TEAD3, IVL, PLD3, LGALS7, RPL35AP32, C5orf46, FAM181B, RP11-151G12.2, PROM2, RP1-161N10.1, STRA6, LRRTM3, BTBD17, SEMA5A, OR10A2, B3GNT9, GJB3,
OR7E155P, MC4R, SPEG, ADPRH, CH17-140K24.8, GPX7, KCNMB4, TNXB, CHIAP2, ATP2B4, KRTDAP, RP3-461P17.6, CHRDL2, NYNRIN, NOG, FBLN2, OSTN, GALNT13, MARCHF10, RP11-404F10.6, PTK7, ADAMTS6, TOM1L2, MOXD1, OR7E91P,
CCN1, TSKS, CTF1, GRAMD2A, COL3A1, PYDC1, SCG2, GPX8, APOOP4, WNT2, ERVV-1, SELENOM, COL17A1, CMKLR2, FANK1, XG, MATN2, AC234582.2, RP11-91P24.3, COX7A2P2, RP11-834C11.12, CFAP184, AC074367.1, ST6GALNAC3, LYPD3,
BAMBI, CTD-3145H4.1, LAYN, RP13-565O16.2, AHNAK2, DYRK4, SDCBP, PRELID2P1, OR4A49P, ANXA1, KCTD4, TGM1, KRT16P5, SLC39A13, DEGS1, SEMA4C, PCED1CP, KDELR3, TYRP1, UPK3BL1, TRBV6-9, NDUFB4P11, HTR7, SERPINE2, WFDC2,
CATSPER4, GPR78, KANK4, CRISPLD2, AF186192.5, AURKC, DTNB, CITED2, VLDLR, RP11-173M1.5, BRINP2, MXRA5, PLOD1, CABCOCO1, PIAS3, VGLL3, CGB7, RABAC1, ST6GALNAC5, ZBED2, RRAS, AC004754.3, TMED3, ITGB6, NPY,
CSRP2, ZNF300P1, KRT24, STYK1, DYRK1B, PLEKHG4B, PMP22, NKPD1, UCN2, FBXO47, SGCG, TRIM63, SLC29A3, LAMA3, RAB2A, CORO6, TUFT1, S100A3, KRT27, C8orf58, NEK4P2, RP11-118E9.1, P3H4, KCNK12, AC092421.1

Transcription factor: KCNIP3 (potassium voltage-gated channel interacting protein 3)
